# Proteus Syndrome

Organism: Homo sapiens
Source: DisGeNET, all sources
Class: Neoplastic Process

Score 0.3 or more (2):
PTEN, AKT1

Score below 0.1, mostly text-mined (15):
- PIK3CA (phosphatidylinositol-4,5-bisphosphate 3-kinase catalytic subunit alpha)
- FGFR3 (fibroblast growth factor receptor 3)
- GPC3 (glypican 3)
- MYOG (myogenin)
- NOTCH3 (notch receptor 3)
- PIK3CB (phosphatidylinositol-4,5-bisphosphate 3-kinase catalytic subunit beta)
- PIK3CD (phosphatidylinositol-4,5-bisphosphate 3-kinase catalytic subunit delta)
- PIK3CG (phosphatidylinositol-4,5-bisphosphate 3-kinase catalytic subunit gamma)
- PITX2 (paired like homeodomain 2)
- SELE (selectin E)
- SELP (selectin P)
- LEFTY2 (left-right determination factor 2)
- THBD (thrombomodulin)
- TSC1 (TSC complex subunit 1)
- TSC2 (TSC complex subunit 2)

UMLS: C0085261
